# regulation of cytoplasmic translational fidelity

Organism: Candida dubliniensis CD36
Source: Gene Ontology annotations
Aspect: biological process
Evidence codes: IEA electronic annotation

Any process that modulates the ability of the cytoplasmic translational apparatus to interpret the genetic code.

Genes annotated directly (3):
- CD36_44920 (Elongator subunit): acts upstream of or within, IEA
- ELP3 (Elongator subunit): acts upstream of or within, IEA
- CD36_11750 (Elongator subunit): acts upstream of or within, IEA

Identifier: GO:0140018
Parent terms: is a regulation of translational fidelity; is a regulation of cytoplasmic translational elongation
